Transcription factor: CCDC169-SOHLH2 (CCDC169-SOHLH2 readthrough)
Species: Homo sapiens
Database: ChEA3 tissue library, breast
Content: genes co-expressed with the factor in samples of this tissue

Co-expressed genes (300):
POM121L8P, SMIM43, GML, CYP11B1, AC013467.1, SKOR1, IFNA7, AOX3P, QSOX2, TMEFF2, SP9, RP1-292L20.2, AC092570.3, DRD5, RP11-195F19.5, RP11-586K12.5, RP11-726G23.11, IGHV3-57, OR2T1, AC006499.4, IGKV1OR2-3, RP11-272J7.6, TUBBP8, SNAI1P1, CTD-3051L14.13,
OR51A9P, RP11-485B17.9, CSH1, RP4-775D17.1, MAGEA7P, ARF4P3, HMGA1P7, GAPDHP49, RP11-231P20.6, ECEL1P1, RP11-745K9.2, AC009948.7, RP4-659I19.1, CSH2, RP11-282M16.1, RP3-358H7.1, HMHB1, RP11-145A3.4, NANOS2, OR51A6P, RP11-615J4.4, FAM166AP9, APOL5, ZYG11AP1, CTD-2183H9.7,
BPIFC, TRAV22, AC006499.5, CTB-60E11.12, OR51C4P, DPP3P1, CTD-2224J9.7, RP11-944L7.6, AC006509.4, RPL35P9, AC018880.1, RP11-537I16.2, AQP7P3, PEX12, CRYGC, SERPINA13P, MAGEB3, HAUS1P3, ST13P6, RP11-364B14.3, CCND2P1, RPL14P5, PGBDF, KRT18P15, IFIT1P1,
IQCC, FAM231C, THAP2, KRT18P29, TGFBR3L, RP11-1315F8.2, MTCO2P31, ZNF169, RANP7, AVP, OR4F21, CH17-53B9.4, RP11-192I24.1, CT47A1, CELP, SMARCE1P2, RP11-326I11.1, WFDC5, CCDC42, RP11-244F12.1, STK31, CDX1, RP11-63P12.2, DRD5P1, RABAC1,
CTD-2299I21.1, RP3-431A14.4, CPA1, RP11-14J7.7, RP11-598D12.4, RP11-72M10.5, FERRY3, BTF3L4P1, WDR95P, SETP21, RP3-468B3.4, RP11-374I15.1, PSAPL1, HDGFL1, FAM166AP2, OR4K4P, VN1R7P, ZNF534, RP11-549A6.1, RP11-460B17.1, AC009303.3, SLC2A6, MEF2AP1, TMEM222, SPATA31A1,
CLDN24, AKNAD1, OR52J2P, CYP2C61P, BTF3L4P4, TERF1P3, AQP7P4, KHDC1P1, OR4D11, MLNR, DYNLL1P4, RP11-323K10.1, AC019178.2, PRDX3P2, PNMA6A, LIN9, OR10G7, RPL12P10, OR4C6, OXCT2P1, RP11-76E16.2, FTLP12, RP11-173E2.1, RBAK-RBAKDN, RP11-529I21.2,
RBM22P6, RP11-244E17.1, RP11-941H19.1, IGLV3-29, HNRNPA1P20, RPSAP57, TVP23BP1, PRR23D1, FAM90A11, PPIAP10, RP11-3L10.3, RP11-157E21.2, HNRNPA1P35, RP11-679I18.4, RP11-568J23.1, RP11-408E5.6, RP11-137P24.5, RP11-567G24.1, AC018717.2, PRR23D2, CTC-479C5.6, CFAP144P2, POM121L1P, AC007016.3, RP11-419L9.1,
CDK7P1, OR4C1P, RP11-405F3.2, IHH, MBD3L4, MTND4LP24, FBLL1, RP11-97O12.3, PITX2, FAM25EP, AC023908.1, XTBD1P2, OTUD7A, ATP6V0E1P2, TAAR6, ZNF861P, OR10C1, OR8A2P, SH3RF3, KRTAP5-2, OR5P4P, TBC1D3P2, A3GALT2, HNRNPA1P43, GPR32P1,
RP11-49K24.5, MTCO1P35, PRAMEF8, OR6D1P, OR7E104P, HNRNPA1P2, DIPK1C, LYZL1, OR5AU1, CEACAMP6, KIF5A, CRP, HES3, GSX2, FCHO1, OR7E66P, RP11-864N7.1, OR5P3, PROP1, RP11-710E1.1, DUS2, GPX5, CH17-184J24.1, RPS3P7, MAGEB18,
CAMKMT, RP11-18B16.1, OR4C49P, GSTA10P, TMA16, ANKRD62, RP11-1006G14.5, OR10AD1, BHLHA9, AE000658.25, OR56A3, SERPINA9, CRTC2, FAM181A, GOLGA8T, RP4-631H13.5, OR10R3P, LONRF2P2, SLC25A45, UCN3, UNC119, RP3-465N24.5, SLC32A1, UGT1A2P, RP11-565J7.1,
IPMKP1, PSMC1P4, RPSAP14, RPL5P7, MBD3L3, GDF6, P2RX5, CTC-463N11.1, ZNHIT1P1, PRSS3P3, CTD-2008P7.6, NUTF2P8, CH17-13I23.3, CNGA4, ELK2AP, FAM90A13, RP11-140C5.3, U40455.1, XXBAC-B33L19.15, RP11-790I12.6, C10orf71, ALK, BRS3, OR1N2, OR5K1,
RP11-386I14.2, OR4A8, OR6C1, ADAM20P3, HNRNPA1P4, RP11-64K12.1, OR8A3P, GNPATP, OR7E83P, HNRNPA3P7, SMPD4P2, RP11-107G24.3, RP11-53I6.1, KRT84, RP11-421N10.1, HPCAL4, PLA2G2C, RP13-565O16.2, ZIC3, RP11-812D23.1, CIAO2B, SHISA6, RAB39A, GUSBP4, TRBV12-3
